Gene list: KBTBD7
Species: Homo sapiens
Database: Harmonizome dataset Pathway Commons Protein-Protein Interactions
Description: kelch repeat and BTB (POZ) domain containing 7.  (NCBI Entrez Gene Database, 84078)
Link: http://www.ncbi.nlm.nih.gov/gene/84078
Set type: interacting protein
Association: protein-protein associations from low-throughput or high-throughput protein-protein interaction data
Measurement: association by data aggregation

Genes (113):
AMFR ATG2A ATG3 ATG4B ATG7 BAG5 BARD1 BIRC2 BLMH BRSK2 BRWD1 BTBD2 C8orf33 CEP126 CLINT1 CPT1A CUL1 CUL2 CUL3 CUL4B DCAF1 DDB1 DNAAF4 DNAJA1 DNAJA2
DNAJB1 DUSP23 EIF4B ELOB ELOC ERC1 FAF1 GABARAP GABARAPL1 GABARAPL2 GBF1 GTF3C1 GYS1 HADHA HADHB HAP1 HNF4A HSP90AA1 HSP90AB1 IPO5 IQGAP1 KBTBD6 KEAP1 KLHDC2 KLHDC3
KLHL12 KLHL13 KLHL22 LLGL1 LLGL2 LRIF1 MAP1LC3B MAP1LC3C MRPL45 MTM1 NEDD4 NEDD8 NEK9 NFKBIE NIPSNAP1 NIPSNAP2 NSMAF NSUN4 NUDC NUP155 OBSL1 PARD6B PARD6G PI4KB PIK3CG
PJA2 PKM POLRMT PRKAR1A PRKCI PRKCZ RABGAP1 RAD18 RBFA RBM26 RBX1 RLIM SKP1 SQSTM1 STBD1 STUB1 SUGT1 SYNE3 TBC1D2B TEFM TIMM13 TJP1 TJP2 TMEM160 TOPORS
UBC UBE4B UBR1 UBR2 UBR4 UBR5 UBXN1 UBXN7 VANGL1 VHL WDR11 WDR26 ZNF24
